Organism: Homo sapiens
Source: Probes & Drugs

Targets (7):
- GRIN1 (glutamate ionotropic receptor NMDA type subunit 1): biochemical pActivity 5.35
- GRIN2A (glutamate ionotropic receptor NMDA type subunit 2A): biochemical pActivity 5.35
- GRIN2B (glutamate ionotropic receptor NMDA type subunit 2B): biochemical pActivity 5.35
- GRIN2C (glutamate ionotropic receptor NMDA type subunit 2C): biochemical pActivity 5.35
- GRIN2D (glutamate ionotropic receptor NMDA type subunit 2D): biochemical pActivity 5.35
- GRIN3A (glutamate ionotropic receptor NMDA type subunit 3A): biochemical pActivity 5.35
- GRIN3B (glutamate ionotropic receptor NMDA type subunit 3B): biochemical pActivity 5.35

Compound: PD181936
